Organism: Homo sapiens
Source: miEAA, miRWalk GO mature

microRNAs (17):
hsa-miR-484, hsa-miR-122-5p, hsa-miR-128-3p, hsa-miR-18a-5p, hsa-miR-142-3p, hsa-miR-130b-3p, hsa-miR-15a-5p, hsa-miR-98-5p, hsa-miR-93-5p, hsa-miR-33a-5p, hsa-miR-1296-5p, hsa-miR-124-3p, hsa-miR-15b-5p, hsa-miR-1-3p, hsa-miR-744-5p, hsa-miR-155-5p, hsa-miR-16-5p

microRNA set: GO0000138 golgi trans cisterna
